Organism: Homo sapiens
Source: miEAA, miRBase Cluster precursor

microRNAs (3):
- hsa-mir-182
- hsa-mir-183
- hsa-mir-96

microRNA set: chr7 129770383 129775014
